# glycolate oxidase complex

Organism: Escherichia coli K-12
Source: Gene Ontology annotations
Aspect: cellular component
Evidence codes: IEA electronic annotation

An enzyme complex that catalyzes the oxidation of 2-hydroxy acid to form 2-oxo acid and H2O2. The enzyme is a flavoprotein (FMN).

Genes annotated directly (1):
- glcD (glycolate dehydrogenase, predicted FAD-linked subunit): part of, IEA

Identifier: GO:0009339
Parent terms: is a oxidoreductase complex; part of cytoplasm
